# barbed-end actin filament capping

Organism: Rattus norvegicus
Source: Gene Ontology annotations
Aspect: biological process
Evidence codes: IBA biological aspect of ancestor; IDA direct assay; IEA electronic annotation; ISO sequence orthology; ISS sequence or structural similarity

The binding of a protein or protein complex to the barbed (or plus) end of an actin filament, thus preventing the addition, exchange or removal of further actin subunits.

Genes annotated directly (12):
- Eps8 (EGFR pathway substrate 8, signaling adaptor): involved in, ISS; ISO
- Add2 (adducin 2): involved in, IBA; ISO
- Capza1 (capping actin protein of muscle Z-line subunit alpha 1): acts upstream of or within, ISO | involved in, IEA; IBA
- Rdx (radixin): involved in, IDA PMID:2500445
- Add1 (adducin 1): involved in, IBA; ISO
- Capza2 (capping actin protein of muscle Z-line subunit alpha 2): involved in, IEA; IBA
- Capza3 (capping actin protein of muscle Z-line subunit alpha 3): involved in, IEA; IBA
- Vil1 (villin 1): involved in, ISO
- Twf1 (twinfilin actin-binding protein 1): involved in, IBA; ISO
- Capzb (capping actin protein of muscle Z-line subunit beta): acts upstream of or within, ISO | involved in, IEA; IBA
- 4933400A11Rik: involved in, IEA; IBA
- Twf2 (twinfilin actin-binding protein 2): involved in, ISO

Genes annotated directly: involved in, IBA (8):
- Add3 (adducin 3)
- Avil (advillin)
- Capg (capping actin protein, gelsolin like)
- Flii (FLII, actin remodeling protein)
- Gsn (gelsolin)
- Scin (scinderin)
- Svil (supervillin)
- Vill (villin-like)

Shown not to apply (1):
- Dbnl (drebrin-like): acts upstream of or within, ISO

Identifier: GO:0051016
Synonyms: barbed-end actin capping activity; barbed-end F-actin capping activity; plus-end actin filament capping activity; plus-end F-actin capping activity
Parent terms: is a actin filament capping
